# Meier-Gorlin syndrome 4

Organism: Xenopus tropicalis
Source: Alliance of Genome Resources disease annotations
Evidence codes: IEA electronic annotation

A Meier-Gorlin syndrome that has material basis in homozygous or compound heterozygous mutation in the CDT1 gene on chromosome 16q24.

Associated genes (1):
- cdt1 (chromatin licensing and DNA replication factor 1): implicated via orthology, IEA based on CDT1 (Hsa)

Identifier: DOID:0080515
Synonyms: CDT1-RELATED CONDITION; MGORS4
Parent terms: is a autosomal recessive disease; is a Meier-Gorlin syndrome
